GO term: negative regulation of intrinsic apoptotic signaling pathway in response to osmotic stress
Species: Sus scrofa
Database: Gene Ontology annotations
Description: Any process that stops, prevents or reduces the frequency, rate or extent of intrinsic apoptotic signaling pathway in response to osmotic stress.
Identifier: GO:1902219
Synonyms: down regulation of intrinsic apoptotic signaling pathway in response to osmotic stress; down-regulation of intrinsic apoptotic signaling pathway in response to osmotic stress; downregulation of intrinsic apoptotic signaling pathway in response to osmotic stress
Parent terms: is a regulation of intrinsic apoptotic signaling pathway in response to osmotic stress; is a negative regulation of intrinsic apoptotic signaling pathway
Regulates: negatively regulates intrinsic apoptotic signaling pathway in response to osmotic stress
Aspect: biological process
Evidence codes: IEA electronic annotation

Genes annotated directly (2):
- PTGS2 (prostaglandin-endoperoxide synthase 2): involved in, IEA
- EPO (erythropoietin): involved in, IEA
